Organism: Macaca mulatta
Source: Gene Ontology annotations
Aspect: biological process
Evidence codes: IEA electronic annotation

Genes annotated directly (2):
- SLC22A1 (solute carrier family 22 member 1): involved in, IEA
- SLC25A20 (solute carrier family 25 member 20): involved in, IEA

GO term: O-acyl-L-carnitine transmembrane transport
The process in which O-acyl-L-carnitine is transported across a membrane.
Identifier: GO:1902616
Synonyms: O-acylcarnitine transmembrane transport
Parent terms: is a quaternary ammonium group transport; is a transmembrane transport
